GO term: T cell costimulation
Species: Rattus norvegicus
Database: Gene Ontology annotations
Description: The process of providing, via surface-bound receptor-ligand pairs, a second, antigen-independent, signal in addition to that provided by the T cell receptor to augment T cell activation.
Identifier: GO:0031295
Synonyms: T cell co-stimulation; T lymphocyte costimulation; T-cell co-stimulation; T-cell costimulation; T-lymphocyte costimulation
Parent terms: is a lymphocyte costimulation; is a positive regulation of T cell activation
Child terms with annotated genes: CD4-positive, alpha-beta T cell costimulation (2)
Aspect: biological process
Evidence codes: IBA biological aspect of ancestor; IDA direct assay; IEA electronic annotation; IMP mutant phenotype; ISO sequence orthology; ISS sequence or structural similarity

Genes annotated directly (11):
- Tnfsf14 (TNF superfamily member 14): acts upstream of or within, ISO | involved in, IEA; ISO
- Dpp4 (dipeptidylpeptidase 4): involved in, ISS; ISO
- Cd80 (Cd80 molecule): acts upstream of or within, ISO | involved in, IEA
- Cd5 (Cd5 molecule): acts upstream of or within, ISO | involved in, IBA
- Card11 (caspase recruitment domain family, member 11): involved in, IEA; ISO
- Tnfrsf13c (TNF receptor superfamily member 13C): acts upstream of or within, ISO | involved in, IBA
- Cd28 (Cd28 molecule): acts upstream of or within, ISO | involved in, IMP PMID:7730618; IBA; IEA
- Cav1 (caveolin 1): involved in, ISS; ISO
- Icos (inducible T-cell co-stimulator): involved in, IDA PMID:11006126; IEA; IBA
- Cd24 (CD24 molecule): involved in, ISS; ISO; ISS PMID:11272271
- Cd160 (CD160 molecule): involved in, IEA; ISO

Genes annotated directly: acts upstream of or within, ISO (8):
Cd3e, Efnb1, Efnb2, Efnb3, Lgals1, Lgals8, Spn, Tnfsf13b

Genes annotated directly: involved in, ISO (5):
- Ccl21 (C-C motif chemokine ligand 21)
- Tnfrsf14 (TNF receptor superfamily member 14)
- Cd274 (CD274 molecule)
- Vav1 (vav guanine nucleotide exchange factor 1)
- Ccl19 (C-C motif chemokine ligand 19)

Further genes annotated to more specific terms (2):
- Cd81 (Cd81 molecule)
- Tnfsf4 (TNF superfamily member 4)
